GO term: phosphodiesterase decapping endonuclease activity
Species: Homo sapiens
Database: Gene Ontology annotations
Description: Catalysis of the removal of the cap from an unmethylated 5'-end capped RNA resulting in the release of the entire cap structure (GpppN) and a 5' monophosphorylated RNA.
Identifier: GO:1990174
Parent terms: is a RNA endonuclease activity producing 5'-phosphomonoesters, hydrolytic mechanism
Aspect: molecular function
Evidence codes: IBA biological aspect of ancestor; IDA direct assay; IMP mutant phenotype

Genes annotated directly (2):
- NUDT16 (nudix hydrolase 16): enables, IDA PMID:29483298; IBA
- NUDT12 (nudix hydrolase 12): enables, IMP PMID:31875550

Shown not to apply (1):
- NUDT16L1 (nudix hydrolase 16 like 1): enables, IBA
